Plasma cell, Bone
Homo sapiens, CellMarker 2.0

Cell Ontology: CL:0000786
Papers: A liquid biopsy to detect multidrug resistance and disease burden in multiple myeloma. Blood cancer journal 2020 (PMID 32170169)
Tissue: Bone
Condition: normal

Marker genes (1):
- SDC1 (syndecan 1): reported as CD138; experiment (PMID 32170169)
